Organism: Homo sapiens
Source: Harmonizome dataset InterPro Predicted Protein Domain Annotations
Set type: protein domain
Association: protein-protein domain associations by sequence similarity to domain signatures
Measurement: association by computational motif search

Genes (9):
SNAPC4, MYB, TERF1, CDC5L, TERF2, MYBL2, DMTF1, MYBL1, ZZZ3

Set: Myb domain
Link: https://www.ebi.ac.uk/interpro/entry/IPR017930
